Organism: Macaca mulatta
Source: Gene Ontology annotations
Aspect: biological process
Evidence codes: IEA electronic annotation

Genes annotated directly (1):
- SLC25A32 (solute carrier family 25 member 32): involved in, IEA

GO term: mitochondrial FAD transmembrane transport
The process in which FAD is transported across a mitochondrial membrane, into or out of the mitochondrion.
Identifier: GO:1990548
Parent terms: is a FAD transmembrane transport
